orofaciodigital syndrome XIV
Rattus norvegicus, Alliance of Genome Resources disease annotations

An orofaciodigital syndrome that is characterized by severe microcephaly, trigonocephaly, severe intellectual disability and micropenis, in addition to oral, facial and digital malformations (gingival frenulae, lingual hamartomas, cleft/lobulated tongue, cleft palate, telecanthus, up-slanting palpebral fissures, microretrognathia, postaxial polydactyly of hands and duplication of hallux) that has material basis in homozygous or compound heterozygous mutation in the C2CD3 gene on chromosome 11q13.

Identifier: DOID:0060958
Synonyms: C2CD3-RELATED CONDITION; C2CD3-RELATED DISORDERS; OFD14; orofaciodigital syndrome 14; OROFACIODIGITAL SYNDROME TYPE 14
Parent terms: is a autosomal recessive disease; is a orofaciodigital syndrome
Evidence codes: IEA electronic annotation

Associated genes (1):
- C2cd3 (C2 domain containing 3 centriole elongation regulator): implicated via orthology, IEA based on C2CD3 (Hsa)
